# unspecified (part 6 of 13)

Organism: Danio rerio
Source: Alliance of Genome Resources curated wild-type expression
Aspect: zebrafish anatomy

Annotation with this anatomy term indicates that a structure was not specified by the author.

Genes expressed here, continued:
- slc52a2: (Blastula:30%-epiboly, RNA in situ); (Gastrula:Germ-ring, RNA in situ); 32 more
- purbb: (Blastula:256-cell, RNA in situ); (Gastrula:90%-epiboly, RNA in situ); 32 more
- zgc:56095: (Pharyngula:Prim-25, RNA in situ); (Blastula:Oblong, RNA in situ); 32 more
- rrp12: (Gastrula:Germ-ring, RNA in situ); (Gastrula:50%-epiboly, RNA in situ); 4 more
- smim12: (Blastula:Sphere, RNA in situ); (Pharyngula:Prim-25, RNA in situ); 32 more
- bmp5: (Hatching:Long-pec, RNA in situ); (Pharyngula:High-pec, RNA in situ)
- cxcr4a: (Cleavage:2-cell, RT-PCR) PMID:11731248; (Cleavage:4-cell, RT-PCR) PMID:11731248; 17 more
- rhoca: (Pharyngula:High-pec, RNA in situ); (Pharyngula:Prim-15, RNA in situ); 5 more
- slka: (Gastrula:Bud, RNA in situ); (Cleavage:2-cell, RNA in situ); 32 more
- rx2: (Segmentation:5-9 somites, RNA in situ) PMID:11397013; (Segmentation:5-9 somites, RNA in situ) PMID:15183718; 1 more
- nop2: (Gastrula:90%-epiboly, RNA in situ); (Gastrula:75%-epiboly, RNA in situ); 4 more
- nr2f1b: (Segmentation:14-19 somites, RNA in situ)
- gcc1: (Blastula:High, RNA in situ); (Segmentation:10-13 somites, RNA in situ); 32 more
- ddx39b: (Blastula:Dome, RNA in situ); (Segmentation:20-25 somites, RNA in situ); 32 more
- exoc1: (Gastrula:Bud, RNA in situ); (Segmentation:10-13 somites, RNA in situ); 32 more
- coq10b: (Segmentation:20-25 somites, RNA in situ); (Blastula:Oblong, RNA in situ); 32 more
- bcap31: (Cleavage:32-cell, RNA in situ); (Cleavage:2-cell, RNA in situ); 32 more
- glb1l: (Hatching:Long-pec, RNA in situ); (Blastula:High, RNA in situ); 32 more
- cbx8b: (Cleavage:2-cell, RNA in situ); (Cleavage:64-cell, RNA in situ); 32 more
- arl8 (ADP-ribosylation factor-like 8): (Blastula:1k-cell, RNA in situ); (Segmentation:26+ somites, RNA in situ); 32 more
- cdh5: (Pharyngula:Prim-5, RNA in situ) PMID:15305301; (Hatching:Long-pec, RNA in situ) PMID:15305301; 4 more
- st8sia2: (Segmentation:14-19 somites, RNA in situ); (Gastrula:Shield, RNA in situ)
- ndufa3: (Cleavage:4-cell, RNA in situ); (Blastula:128-cell, RNA in situ); 32 more
- asnsd1: (Segmentation:26+ somites, RNA in situ); (Segmentation:5-9 somites, RNA in situ); 32 more
- bcl7a: (Pharyngula:Prim-5, RNA in situ); (Segmentation:26+ somites, RNA in situ); 4 more
- ihha: (Larval:Day 5, in situ reporter) PMID:22627283
- dnaja2b: (Segmentation:10-13 somites, RNA in situ); (Hatching:Long-pec, RNA in situ); 32 more
- gbx1: (Gastrula:75%-epiboly, RNA in situ) PMID:14579382; (Gastrula:50%-epiboly, RNA in situ) PMID:12963112; 10 more
- hspa4a: (Blastula:256-cell, RNA in situ); (Segmentation:14-19 somites, RNA in situ); 32 more
- setd7: (Pharyngula:High-pec, RNA in situ); (Hatching:Long-pec, RNA in situ)
- h2az2b: (Cleavage:4-cell, RNA in situ); (Pharyngula:Prim-15, RNA in situ); 32 more
- opn1sw2: (Adult, immunohistochemistry) PMID:14966125; (Larval:Protruding-mouth, RNA in situ) PMID:15081370
- zng1a: (Blastula:256-cell, RNA in situ); (Segmentation:10-13 somites, RNA in situ); 32 more
- nudt5: (Blastula:Oblong, RNA in situ); (Blastula:30%-epiboly, RNA in situ); 32 more
- msgn1: (Blastula:30%-epiboly, RNA in situ) PMID:12883008; (Segmentation:14-19 somites, RNA in situ) PMID:12684777; 7 more
- sack1gb: (Cleavage:64-cell, RNA in situ); (Blastula:Sphere, RNA in situ); 32 more
- im:6911770: (Blastula:1k-cell, RNA in situ); (Gastrula:75%-epiboly, RNA in situ); 32 more
- aacs: (Gastrula:90%-epiboly, RNA in situ); (Gastrula:Shield, RNA in situ); 9 more
- kpna4: (Gastrula:Germ-ring, RNA in situ); (Hatching:Pec-fin, RNA in situ); 32 more
- tpd52l2a: (Cleavage:8-cell, RNA in situ); (Pharyngula:Prim-5, RNA in situ); 32 more
- im:7156802: (Pharyngula:Prim-25, RNA in situ); (Blastula:128-cell, RNA in situ); 32 more
- zgc:64065 (zgc:64065): (Pharyngula:Prim-25, RNA in situ); (Cleavage:16-cell, RNA in situ); 32 more
- inip: (Cleavage:2-cell, RNA in situ); (Segmentation:10-13 somites, RNA in situ); 32 more
- adgrl2a: (Segmentation:10-13 somites, RNA in situ); (Segmentation:5-9 somites, RNA in situ)
- im:6911660: (Segmentation:5-9 somites, RNA in situ); (Blastula:512-cell, RNA in situ); 32 more
- im:7141234: (Blastula:30%-epiboly, RNA in situ); (Gastrula:Bud, RNA in situ); 32 more
- ddx20: (Pharyngula:Prim-15, RNA in situ); (Segmentation:5-9 somites, RNA in situ); 32 more
- ube2ib: (Gastrula:75%-epiboly, RNA in situ); (Gastrula:75%-epiboly, RNA in situ) PMID:15908775; 33 more
- zgc:66472: (Blastula:128-cell, RNA in situ); (Cleavage:32-cell, RNA in situ); 32 more
- cand1: (Cleavage:64-cell, RNA in situ); (Blastula:512-cell, RNA in situ); 32 more
- efnb1: (Segmentation:1-4 somites, RNA in situ) PMID:11397014; (Segmentation:10-13 somites, RNA in situ) PMID:11397014; 5 more
- id:ibd5141: (Pharyngula:Prim-5, RNA in situ); (Segmentation:5-9 somites, RNA in situ); 1 more
- dnaja3a: (Pharyngula:Prim-5, RNA in situ); (Segmentation:14-19 somites, RNA in situ); 32 more
- wnt11: (Segmentation:5-9 somites, RNA in situ); (Segmentation:5-9 somites, RNA in situ) PMID:19380582; 11 more
- syvn1 (synovial apoptosis inhibitor 1, synoviolin): (Pharyngula:High-pec, RNA in situ); (Hatching:Long-pec, RNA in situ)
- ilf3b: (Zygote:1-cell, RNA in situ); (Blastula:1k-cell, RNA in situ); 32 more
- brf2: (Pharyngula:High-pec, RNA in situ); (Gastrula:Germ-ring, RNA in situ); 32 more
- fgf24 (fibroblast growth factor 24): (Pharyngula:High-pec, RNA in situ); (Hatching:Long-pec, RNA in situ); 1 more
- wu:fq19e02: (Segmentation:20-25 somites, RNA in situ)
- efcab10: (Gastrula:Germ-ring, RNA in situ); (Segmentation:20-25 somites, RNA in situ); 32 more
- pfn2a: (Pharyngula:High-pec, RNA in situ); (Segmentation:20-25 somites, RNA in situ); 32 more
- tk2 (thymidine kinase 2): (Segmentation:5-9 somites, RNA in situ); (Cleavage:8-cell, RNA in situ); 32 more
- ccdc6a: (Blastula:High, RNA in situ); (Blastula:128-cell, RNA in situ); 32 more
- thoc3: (Cleavage:8-cell, RNA in situ); (Gastrula:Shield, RNA in situ); 32 more
- med16: (Cleavage:16-cell, RNA in situ); (Blastula:30%-epiboly, RNA in situ); 32 more
- mrps18a: (Blastula:1k-cell, RNA in situ); (Pharyngula:Prim-15, RNA in situ); 32 more
- cacna1ha: (Pharyngula:High-pec, RNA in situ); (Hatching:Long-pec, RNA in situ)
- pld1a: (Cleavage:64-cell, RNA in situ) PMID:12925535; (Gastrula:Shield, RNA in situ) PMID:12925535; 10 more
- fbxw11a: (Gastrula:90%-epiboly, RNA in situ); (Gastrula:Shield, RNA in situ); 32 more
- cox10: (Segmentation:20-25 somites, RNA in situ); (Blastula:Sphere, RNA in situ); 32 more
- kdelr2b: (Gastrula:Germ-ring, RNA in situ); (Gastrula:50%-epiboly, RNA in situ); 4 more
- map9: (Segmentation:10-13 somites, RNA in situ); (Segmentation:5-9 somites, RNA in situ); 2 more
- im:7147422: (Hatching:Pec-fin, RNA in situ); (Pharyngula:Prim-25, RNA in situ); 32 more
- bub1bb: (Gastrula:75%-epiboly, RNA in situ); (Gastrula:90%-epiboly, RNA in situ); 7 more
- ccdc12 (coiled-coil domain containing 12): (Gastrula:50%-epiboly, RNA in situ); (Blastula:Dome, RNA in situ); 32 more
- znfl2a: (Segmentation:14-19 somites, RT-PCR) PMID:15937927; (Segmentation:1-4 somites, RNA in situ) PMID:15937927
- arfgap2: (Gastrula:90%-epiboly, RNA in situ); (Pharyngula:High-pec, RNA in situ); 32 more
- sap30bp: (Blastula:1k-cell, RNA in situ); (Pharyngula:Prim-25, RNA in situ); 32 more
- im:7138374: (Blastula:1k-cell, RNA in situ); (Hatching:Pec-fin, RNA in situ); 32 more
- guca1c: (Adult, RT-PCR) PMID:15486694
- smc4 (structural maintenance of chromosomes 4): (Gastrula:75%-epiboly, RNA in situ); (Gastrula:Germ-ring, RNA in situ); 4 more
- has3: (Adult, RT-PCR) PMID:14729574; (Larval:Day 5, RT-PCR) PMID:14729574
- akr1a1a: (Gastrula:90%-epiboly, RNA in situ); (Segmentation:20-25 somites, RNA in situ); 32 more
- slc35f2: (Blastula:Oblong, RNA in situ); (Segmentation:26+ somites, RNA in situ); 32 more
- hsbp1b: (Hatching:Pec-fin, RNA in situ); (Blastula:1k-cell, RNA in situ); 32 more
- akr1b1.2: (Zygote:1-cell, RNA in situ); (Blastula:1k-cell, RNA in situ); 32 more
- rtf2: (Zygote:1-cell, RNA in situ); (Blastula:High, RNA in situ); 32 more
- thada: (Gastrula:50%-epiboly, RNA in situ); (Segmentation:26+ somites, RNA in situ); 32 more
- cntn2: (Pharyngula:High-pec, RNA in situ) PMID:14579372
- mien1: (Segmentation:14-19 somites, RNA in situ); (Segmentation:10-13 somites, RNA in situ); 2 more
- neurod2: (Pharyngula:Prim-5, RT-PCR) PMID:10235116; (Adult, RT-PCR) PMID:10235116; 6 more
- il15l: (Segmentation:5-9 somites, RNA in situ); (Blastula:Sphere, RNA in situ); 32 more
- lmcd1: (Segmentation:20-25 somites, RNA in situ); (Blastula:30%-epiboly, RNA in situ); 32 more
- pabpc1a: (Cleavage:16-cell, RNA in situ); (Cleavage:2-cell, RNA in situ); 32 more
- snu13b: (Gastrula:50%-epiboly, RNA in situ); (Gastrula:90%-epiboly, RNA in situ); 4 more
- im:7146246: (Gastrula:90%-epiboly, RNA in situ); (Segmentation:20-25 somites, RNA in situ); 32 more
- mmadhcb: (Cleavage:2-cell, RNA in situ); (Blastula:128-cell, RNA in situ); 32 more
- unc119b: (Gastrula:50%-epiboly, RNA in situ) PMID:15593328; (Gastrula:Shield, RNA in situ) PMID:15593328; 9 more
- tbc1d25: (Hatching:Pec-fin, RNA in situ); (Blastula:Sphere, RNA in situ); 32 more
- pcdh1a1 (protocadherin 1 alpha 1): (Adult, immunohistochemistry) PMID:18602383; (Pharyngula:High-pec, immunohistochemistry) PMID:18602383; 42 more
- dmac2l: (Blastula:High, RNA in situ); (Cleavage:32-cell, RNA in situ); 32 more
- pomgnt2: (Hatching:Long-pec, RNA in situ); (Pharyngula:High-pec, RNA in situ)
- gpr19: (Segmentation:14-19 somites, RNA in situ); (Pharyngula:Prim-25, RNA in situ); 32 more
- smndc1 (survival motor neuron domain containing 1): (Cleavage:8-cell, RNA in situ); (Segmentation:26+ somites, RNA in situ); 32 more
- znf687b: (Cleavage:64-cell, RNA in situ); (Blastula:512-cell, RNA in situ); 32 more
- tubgcp3 (tubulin gamma complex component 3): (Adult, western) PMID:17293149
- plekhb2: (Gastrula:90%-epiboly, RNA in situ); (Gastrula:Bud, RNA in situ); 32 more
- im:7138888: (Cleavage:64-cell, RNA in situ); (Segmentation:14-19 somites, RNA in situ); 32 more
- slc52a3-2b: (Larval:Day 5, RNA in situ)
- meaf6: (Hatching:Pec-fin, RNA in situ); (Hatching:Long-pec, RNA in situ); 32 more
- im:7145865: (Hatching:Pec-fin, RNA in situ); (Gastrula:Shield, RNA in situ); 32 more
- xrcc6: (Blastula:High, RNA in situ); (Segmentation:26+ somites, RNA in situ); 32 more
- ing3: (Cleavage:2-cell, RNA in situ); (Segmentation:5-9 somites, RNA in situ); 32 more
- im:7153550: (Blastula:512-cell, RNA in situ); (Pharyngula:Prim-15, RNA in situ); 32 more
- arpp19a: (Pharyngula:Prim-25, RNA in situ); (Gastrula:90%-epiboly, RNA in situ); 32 more
- nmnat1: (Segmentation:14-19 somites, RNA in situ); (Gastrula:Bud, RNA in situ); 32 more
- plagl2: (Pharyngula:Prim-5, RT-PCR) PMID:16378757; (Larval:Day 5, RT-PCR) PMID:16378757; 38 more
- plp1b: (Larval:Day 5, RNA in situ)
- sb:cb68: (Gastrula:Shield, RNA in situ); (Gastrula:Germ-ring, RNA in situ); 4 more
- cbx5 (chromobox 5): (Segmentation:10-13 somites, RNA in situ); (Zygote:1-cell, RNA in situ); 32 more
- rad54b: (Blastula:1k-cell, RNA in situ); (Cleavage:32-cell, RNA in situ); 32 more
- desi1b: (Segmentation:20-25 somites, RNA in situ); (Blastula:512-cell, RNA in situ); 32 more
- ak2: (Blastula:30%-epiboly, RNA in situ); (Segmentation:26+ somites, RNA in situ); 32 more
- im:7145231 (im:7145231): (Pharyngula:High-pec, RNA in situ); (Segmentation:20-25 somites, RNA in situ); 32 more
- hbae1.1: (Blastula:30%-epiboly, RNA in situ); (Larval:Day 4, RNA in situ) PMID:11468162; 2 more
- mmp2: (Gastrula:90%-epiboly, RNA in situ) PMID:12898250; (Gastrula:90%-epiboly, RNA in situ); 58 more
- atg4da: (Gastrula:50%-epiboly, RNA in situ); (Blastula:Sphere, RNA in situ); 32 more
- med31: (Segmentation:10-13 somites, RNA in situ); (Blastula:Oblong, RNA in situ); 32 more
- abca1a (ATP binding cassette subfamily A member 1a): (Gastrula:75%-epiboly, RNA in situ); (Gastrula:90%-epiboly, RNA in situ); 4 more
- otx2a: (Pharyngula:Prim-5, RNA in situ) PMID:11922991
- supt6h: (Pharyngula:Prim-5, RNA in situ) PMID:11923199; (Segmentation:14-19 somites, RNA in situ) PMID:11923199; 1 more
- stx5al: (Blastula:256-cell, RNA in situ); (Pharyngula:Prim-15, RNA in situ); 32 more
- stard13b (StAR related lipid transfer domain containing 13b): (Gastrula:Shield, RNA in situ); (Blastula:Sphere, RNA in situ); 32 more
- tafazzin: (Blastula:Oblong, RNA in situ); (Cleavage:8-cell, RNA in situ); 32 more
- tnfrsf1a: (Segmentation:14-19 somites, RNA in situ) PMID:16888647; (Gastrula:75%-epiboly, RNA in situ) PMID:16888647
- igf2r: (Segmentation:14-19 somites, RNA in situ) PMID:16411117; (Blastula:Dome, RNA in situ) PMID:16411117; 4 more
- hspa4b: (Segmentation:14-19 somites, RNA in situ); (Segmentation:5-9 somites, RNA in situ); 32 more
- agps: (Gastrula:90%-epiboly, RNA in situ); (Blastula:128-cell, RNA in situ); 32 more
- im:7149208: (Gastrula:Germ-ring, RNA in situ); (Segmentation:20-25 somites, RNA in situ); 32 more
- trpn1: (Hatching:Long-pec, RNA in situ) PMID:12805553; (Larval:Day 5, RNA in situ) PMID:12805553; 1 more
- lmo4la: (Segmentation:14-19 somites, RNA in situ); (Pharyngula:Prim-5, RNA in situ); 6 more
- ankha: (Gastrula:75%-epiboly, RNA in situ); (Blastula:128-cell, RNA in situ); 32 more
- smarcb1a: (Gastrula:50%-epiboly, RNA in situ); (Cleavage:64-cell, RNA in situ); 32 more
- slc44a1b: (Pharyngula:Prim-15, RNA in situ); (Segmentation:1-4 somites, RNA in situ); 32 more
- im:7144688: (Cleavage:16-cell, RNA in situ); (Blastula:Dome, RNA in situ); 32 more
- adprm: (Cleavage:2-cell, RNA in situ); (Cleavage:8-cell, RNA in situ); 32 more
- snrnp40: (Gastrula:90%-epiboly, RNA in situ); (Cleavage:8-cell, RNA in situ); 32 more
- foxa (forkhead box A sequence): (Gastrula:50%-epiboly, RNA in situ) PMID:11250159; (Pharyngula:Prim-5, RNA in situ) PMID:11922991; 4 more
- eapp: (Segmentation:20-25 somites, RNA in situ); (Segmentation:26+ somites, RNA in situ); 32 more
- im:7150880: (Segmentation:1-4 somites, RNA in situ); (Gastrula:Bud, RNA in situ); 32 more
- rtn4r: (Gastrula:Bud, RT-PCR) PMID:12949137; (Larval:Day 5, RT-PCR) PMID:12949137; 9 more
- emx2: (Segmentation:5-9 somites, RNA in situ) PMID:8592638
- apmap: (Segmentation:5-9 somites, RNA in situ); (Segmentation:1-4 somites, RNA in situ); 7 more
- gps1: (Pharyngula:High-pec, RNA in situ); (Gastrula:Shield, RNA in situ); 32 more
- peli2: (Blastula:128-cell, RNA in situ); (Hatching:Long-pec, RNA in situ); 32 more
- spata6l: (Gastrula:75%-epiboly, RNA in situ); (Blastula:High, RNA in situ); 32 more
- hebp2: (Gastrula:Germ-ring, RNA in situ); (Blastula:Oblong, RNA in situ); 32 more
- otulina: (Pharyngula:High-pec, RNA in situ); (Hatching:Long-pec, RNA in situ)
- si:ch211-157b11.12: (Blastula:256-cell, RNA in situ); (Cleavage:32-cell, RNA in situ); 32 more
- apln: (Pharyngula:Prim-15, RT-PCR) PMID:17336905; (Gastrula:75%-epiboly, RT-PCR) PMID:17336905; 13 more
- det1: (Gastrula:Bud, RNA in situ); (Hatching:Pec-fin, RNA in situ); 32 more
- tg: (Hatching:Long-pec, RNA in situ); (Pharyngula:Prim-25, RNA in situ); 2 more
- im:7145416: (Gastrula:90%-epiboly, RNA in situ); (Zygote:1-cell, RNA in situ); 32 more
- pitx3: (Segmentation:5-9 somites, RNA in situ) PMID:15645439; (Gastrula:90%-epiboly, RNA in situ) PMID:15645439; 5 more
- zdhhc18b (zDHHC palmitoyltransferase 18b): (Blastula:256-cell, RNA in situ); (Pharyngula:Prim-25, RNA in situ); 32 more
- erbb3a: (Cleavage:32-cell, RNA in situ); (Blastula:30%-epiboly, RNA in situ); 32 more
- rnf11a: (Pharyngula:Prim-5, RNA in situ); (Pharyngula:High-pec, RNA in situ); 32 more
- med20: (Segmentation:5-9 somites, RNA in situ); (Blastula:Sphere, RNA in situ); 32 more
- rps11: (Segmentation:10-13 somites, RNA in situ); (Blastula:Dome, RNA in situ); 32 more
- rpl35: (Hatching:Pec-fin, RT-PCR) PMID:15138505
- selenop2: (Segmentation:14-19 somites, RNA in situ); (Adult, RT-PCR) PMID:24666596; 5 more
- mta3: (Zygote:1-cell, RNA in situ); (Segmentation:10-13 somites, RNA in situ); 32 more
- im:7140096: (Blastula:512-cell, RNA in situ); (Blastula:Sphere, RNA in situ); 32 more
- hao2: (Larval:Day 5, RNA in situ)
- krt4: (Segmentation:5-9 somites, RNA in situ) PMID:9377174; (Pharyngula:Prim-15, RNA in situ) PMID:9377174; 14 more
- nbn: (Blastula:1k-cell, RNA in situ); (Gastrula:90%-epiboly, RNA in situ); 32 more
- smpd4: (Segmentation:26+ somites, RNA in situ); (Pharyngula:Prim-25, RNA in situ); 32 more
- sh3gl3b: (Pharyngula:Prim-15, RNA in situ); (Gastrula:75%-epiboly, RNA in situ); 32 more
- cad (carbamoyl-phosphate synthetase 2, aspartate transcarbamylase, and dihydroorotase): (Larval:Protruding-mouth, RNA in situ) PMID:15937129; (Segmentation:10-13 somites, RNA in situ); 8 more
- cmlc1: (Pharyngula:Prim-15, RNA in situ) PMID:14522874
- im:7136826: (Gastrula:Bud, RNA in situ); (Segmentation:26+ somites, RNA in situ); 32 more
- nap1l1 (nucleosome assembly protein 1-like 1): (Gastrula:90%-epiboly, RNA in situ); (Gastrula:75%-epiboly, RNA in situ); 9 more
- im:7146436: (Blastula:30%-epiboly, RNA in situ); (Pharyngula:Prim-5, RNA in situ); 32 more
- gopc: (Segmentation:5-9 somites, RNA in situ); (Gastrula:75%-epiboly, RNA in situ); 32 more
- si:ch211-126j24.1: (Cleavage:8-cell, RNA in situ); (Blastula:High, RNA in situ); 32 more
- im:6911658: (Hatching:Pec-fin, RNA in situ); (Segmentation:20-25 somites, RNA in situ); 32 more
- im:7136088: (Segmentation:26+ somites, RNA in situ); (Segmentation:20-25 somites, RNA in situ); 32 more
- gnl3: (Segmentation:5-9 somites, RNA in situ); (Segmentation:14-19 somites, RNA in situ)
- hacd2: (Pharyngula:Prim-5, RNA in situ); (Blastula:512-cell, RNA in situ); 32 more
- fbxo9: (Segmentation:5-9 somites, RNA in situ); (Segmentation:10-13 somites, RNA in situ); 1 more
- tmem50a: (Cleavage:16-cell, RNA in situ); (Gastrula:Germ-ring, RNA in situ); 32 more
- st6galnac: (Blastula:High, RNA in situ); (Pharyngula:Prim-15, RNA in situ); 32 more
- zgc:110626: (Gastrula:75%-epiboly, RNA in situ); (Blastula:30%-epiboly, RNA in situ); 32 more
- adnp2a: (Blastula:Oblong, RNA in situ); (Hatching:Long-pec, RNA in situ); 32 more
- parvb: (Gastrula:90%-epiboly, RNA in situ); (Blastula:128-cell, RNA in situ); 32 more
- anapc5: (Gastrula:Shield, RNA in situ); (Gastrula:Germ-ring, RNA in situ); 32 more
- glceb: (Blastula:1k-cell, RT-PCR) PMID:16156897; (Zygote:1-cell, RT-PCR) PMID:16156897; 6 more
- wu:fc57f07: (Blastula:30%-epiboly, RNA in situ); (Gastrula:Shield, RNA in situ)
- mrps18b: (Segmentation:1-4 somites, RNA in situ); (Gastrula:75%-epiboly, RNA in situ); 32 more
- elk4: (Gastrula:Bud, RT-PCR) PMID:10637509; (Segmentation:1-4 somites, RT-PCR) PMID:10637509; 6 more
- cog3: (Blastula:256-cell, RNA in situ); (Blastula:High, RNA in situ); 32 more
- adh8a: (Larval:Day 5, RT-PCR) PMID:15231826; (Pharyngula:Prim-25, RT-PCR) PMID:15231826; 6 more
- hsp90b1 (heat shock protein 90 beta family member 1): (Pharyngula:Prim-5, RNA in situ) PMID:14499652; (Cleavage:8-cell, RNA in situ); 15 more
- zgc:113142: (Segmentation:10-13 somites, RNA in situ); (Gastrula:90%-epiboly, RNA in situ); 32 more
- ntan1: (Blastula:512-cell, RNA in situ); (Pharyngula:Prim-15, RNA in situ); 32 more
- tlr4bb: (Segmentation:5-9 somites, RT-PCR) PMID:14687933
- adgrb1a: (Pharyngula:Prim-5, RNA in situ)
- im:7150220: (Segmentation:10-13 somites, RNA in situ); (Cleavage:2-cell, RNA in situ); 32 more
- gnpnat1: (Pharyngula:Prim-25, RNA in situ); (Blastula:128-cell, RNA in situ); 32 more
- pth2: (Pharyngula:Prim-5, RNA in situ) PMID:15297442; (Hatching:Long-pec, RNA in situ) PMID:15297442
- slc25a46: (Gastrula:Bud, RNA in situ); (Blastula:128-cell, RNA in situ); 32 more
- prps1b: (Hatching:Long-pec, RNA in situ); (Segmentation:1-4 somites, RNA in situ); 32 more
- psmd6: (Blastula:512-cell, RNA in situ); (Segmentation:5-9 somites, RNA in situ); 32 more
- mapre1a (microtubule-associated protein, RP/EB family, member 1a): (Blastula:High, RNA in situ); (Segmentation:14-19 somites, RNA in situ); 32 more
- mxra5b: (Pharyngula:Prim-15, RNA in situ); (Pharyngula:Prim-25, RNA in situ)
- hbbe1.1: (Pharyngula:Prim-5, RNA in situ) PMID:15296721; (Segmentation:26+ somites, RNA in situ) PMID:14602685; 2 more
- cdh4: (Pharyngula:High-pec, RNA in situ) PMID:12972001; (Pharyngula:Prim-15, RNA in situ) PMID:12972001; 1 more
- barhl2: (Segmentation:5-9 somites, RNA in situ); (Segmentation:10-13 somites, RNA in situ); 1 more
- im:7138529: (Cleavage:16-cell, RNA in situ); (Cleavage:32-cell, RNA in situ); 32 more
- cd2bp2: (Blastula:1k-cell, RNA in situ); (Blastula:128-cell, RNA in situ); 32 more
- grtp1a: (Segmentation:26+ somites, RNA in situ); (Segmentation:20-25 somites, RNA in situ); 5 more
- micos13: (Gastrula:50%-epiboly, RNA in situ); (Blastula:High, RNA in situ); 32 more
- mapk7: (Segmentation:10-13 somites, RNA in situ); (Cleavage:16-cell, RNA in situ); 32 more
- im:7136258: (Pharyngula:High-pec, RNA in situ); (Hatching:Long-pec, RNA in situ)
- cdh15: (Larval:Day 4, RNA in situ) PMID:23821038; (Larval:Day 5, RNA in situ) PMID:23821038
- ptpn11a (protein tyrosine phosphatase non-receptor type 11a): (Gastrula:75%-epiboly, RNA in situ); (Pharyngula:High-pec, RNA in situ); 32 more
- tmem231: (Gastrula:90%-epiboly, RNA in situ); (Gastrula:Shield, RNA in situ); 4 more
- klc1b: (Blastula:128-cell, RNA in situ); (Gastrula:50%-epiboly, RNA in situ); 32 more
- dbx1a: (Gastrula:Bud, RNA in situ); (Gastrula:Bud, RNA in situ) PMID:15257293; 20 more
- pdgfaa: (Segmentation:26+ somites, RNA in situ) PMID:12211169; (Zygote:1-cell, RNA in situ) PMID:12211169; 7 more
- rx1: (Hatching:Long-pec, RNA in situ) PMID:12798293; (Segmentation:10-13 somites, RNA in situ) PMID:15183718; 2 more
- ndufv2: (Segmentation:14-19 somites, RNA in situ)
- psmd3: (Blastula:30%-epiboly, RNA in situ); (Hatching:Pec-fin, RNA in situ); 32 more
- zgc:112052: (Gastrula:75%-epiboly, RNA in situ); (Gastrula:Germ-ring, RNA in situ); 4 more
- nkx2-1: (Gastrula:Bud, RNA in situ) PMID:11239427; (Segmentation:26+ somites, RNA in situ) PMID:11239427; 5 more
- cd276: (Pharyngula:High-pec, RNA in situ); (Hatching:Long-pec, RNA in situ)
- im:7139890: (Pharyngula:High-pec, RNA in situ); (Segmentation:26+ somites, RNA in situ); 32 more
- ccz1: (Blastula:High, RNA in situ); (Pharyngula:Prim-5, RNA in situ); 32 more
- sestd1: (Pharyngula:Prim-25, RNA in situ); (Pharyngula:Prim-15, RNA in situ)
- fgfr4: (Gastrula:Bud, RNA in situ) PMID:8589434; (Hatching:Long-pec, RNA in situ) PMID:8589434; 11 more
- rps6kb1a: (Gastrula:Germ-ring, RNA in situ); (Segmentation:26+ somites, RNA in situ); 32 more
- dbr1: (Gastrula:Shield, RNA in situ); (Gastrula:Germ-ring, RNA in situ); 32 more
- zgc:101016: (Blastula:512-cell, RNA in situ); (Segmentation:10-13 somites, RNA in situ); 32 more
- im:7142864: (Segmentation:10-13 somites, RNA in situ); (Segmentation:5-9 somites, RNA in situ); 1 more
- stn1: (Pharyngula:High-pec, RNA in situ); (Segmentation:10-13 somites, RNA in situ); 32 more
- hsd17b12b: (Gastrula:Bud, RNA in situ); (Larval:Protruding-mouth, RT-PCR) PMID:15026171; 42 more
- nudt3a: (Blastula:1k-cell, RNA in situ); (Cleavage:64-cell, RNA in situ); 32 more
- im:7145846: (Zygote:1-cell, RNA in situ); (Gastrula:90%-epiboly, RNA in situ); 32 more
- rnf180b: (Blastula:1k-cell, RNA in situ); (Blastula:Oblong, RNA in situ); 32 more
- znf800a: (Cleavage:8-cell, RNA in situ); (Cleavage:64-cell, RNA in situ); 32 more
- emc10: (Cleavage:32-cell, RNA in situ); (Blastula:1k-cell, RNA in situ); 32 more
- ogt.1: (Segmentation:20-25 somites, RT-PCR) PMID:16188232; (Blastula:512-cell, RT-PCR) PMID:16188232; 35 more
- ntmt1: (Pharyngula:High-pec, RNA in situ); (Hatching:Long-pec, RNA in situ)
- gemin4: (Gastrula:75%-epiboly, RNA in situ); (Gastrula:90%-epiboly, RNA in situ); 32 more
- rabif: (Zygote:1-cell, RNA in situ); (Cleavage:4-cell, RNA in situ); 32 more
- ptgr1.1: (Segmentation:14-19 somites, RNA in situ); (Segmentation:26+ somites, RNA in situ); 2 more
- ints14: (Segmentation:14-19 somites, RNA in situ); (Pharyngula:High-pec, RNA in situ); 32 more
- src: (Pharyngula:Prim-25, RNA in situ); (Pharyngula:Prim-15, RNA in situ)
- im:7136642: (Blastula:512-cell, RNA in situ); (Hatching:Pec-fin, RNA in situ); 32 more
- runx3 (RUNX family transcription factor 3): (Hatching:Long-pec, RNA in situ) PMID:14579373; (Segmentation:14-19 somites, RNA in situ) PMID:14579373; 9 more
- glrba: (Adult, RNA in situ) PMID:11274796; (Adult, cDNA clone) PMID:11274796
- mtfr1l: (Gastrula:75%-epiboly, RNA in situ); (Gastrula:Shield, RNA in situ); 32 more
- pum3: (Blastula:Oblong, RNA in situ); (Gastrula:75%-epiboly, RNA in situ); 32 more
- msx3: (Adult, RNA in situ) PMID:12909711; (Pharyngula:Prim-25, RNA in situ) PMID:16631154; 2 more
- zmpste24: (Gastrula:75%-epiboly, RNA in situ); (Cleavage:8-cell, RNA in situ); 32 more
- glyr1: (Blastula:1k-cell, RNA in situ); (Segmentation:1-4 somites, RNA in situ); 32 more
- im:7147555 (im:7147555): (Pharyngula:Prim-25, RNA in situ); (Segmentation:10-13 somites, RNA in situ); 32 more
- pdx1: (Pharyngula:Prim-25, RNA in situ) PMID:12941629; (Pharyngula:Prim-25, RNA in situ) PMID:15183727; 6 more
- nrarpa: (Segmentation:10-13 somites, RNA in situ); (Gastrula:90%-epiboly, RNA in situ); 15 more
- amigo1: (Segmentation:5-9 somites, RNA in situ); (Segmentation:10-13 somites, RNA in situ); 2 more
- sdcbp2: (Pharyngula:Prim-15, RNA in situ); (Segmentation:5-9 somites, RNA in situ); 32 more
- disp2: (Pharyngula:Prim-5, RNA in situ) PMID:15110707; (Segmentation:14-19 somites, RNA in situ) PMID:15110707
- id:ibd5105 (id:ibd5105): (Segmentation:5-9 somites, RNA in situ)
- sbds: (Cleavage:32-cell, RNA in situ); (Blastula:128-cell, RNA in situ); 32 more
- irx3a: (Larval:Protruding-mouth, RNA in situ) PMID:11429297; (Hatching:Long-pec, RNA in situ) PMID:11429297; 10 more
- stk35l: (Blastula:Oblong, RNA in situ); (Blastula:Dome, RNA in situ); 32 more
- gpat2: (Gastrula:90%-epiboly, RNA in situ); (Cleavage:64-cell, RNA in situ); 32 more
- zgc:153018: (Segmentation:14-19 somites, RNA in situ)
- zgc:66473: (Gastrula:90%-epiboly, RNA in situ); (Pharyngula:Prim-15, RNA in situ); 32 more
- im:6912372: (Cleavage:64-cell, RNA in situ); (Gastrula:90%-epiboly, RNA in situ); 32 more
- sebox: (Blastula:Dome, RNA in situ) PMID:14723850; (Gastrula:50%-epiboly, RNA in situ) PMID:14522874
- dhps: (Gastrula:90%-epiboly, RNA in situ); (Segmentation:20-25 somites, RNA in situ); 32 more
- tsg101a: (Blastula:Oblong, RNA in situ); (Segmentation:5-9 somites, RNA in situ); 32 more
- mhc1uea: (Blastula:1k-cell, RNA in situ); (Blastula:30%-epiboly, RNA in situ); 32 more
- drl: (Gastrula:Shield, RNA in situ) PMID:15151985; (Gastrula:Shield, RNA in situ) PMID:15296721; 8 more
- eif3ba: (Cleavage:64-cell, RNA in situ); (Blastula:512-cell, RNA in situ); 32 more
- ppat: (Gastrula:50%-epiboly, RNA in situ); (Gastrula:90%-epiboly, RNA in situ); 4 more
- manba: (Pharyngula:Prim-15, RNA in situ); (Pharyngula:High-pec, RNA in situ); 32 more
- hspa8: (Segmentation:20-25 somites, RNA in situ); (Blastula:High, RNA in situ); 40 more
- naa20: (Segmentation:20-25 somites, RNA in situ); (Gastrula:75%-epiboly, RNA in situ); 32 more
- trappc4: (Blastula:512-cell, RNA in situ); (Segmentation:26+ somites, RNA in situ); 32 more
- lfng: (Gastrula:Germ-ring, RNA in situ) PMID:11429294; (Gastrula:Shield, RNA in situ); 12 more
- scinla: (Hatching:Long-pec, RNA in situ); (Pharyngula:High-pec, RNA in situ)
- slc37a1: (Blastula:128-cell, RNA in situ); (Zygote:1-cell, RNA in situ); 32 more
- esrrgb: (Segmentation:14-19 somites, RNA in situ) PMID:15088146; (Segmentation:5-9 somites, RNA in situ) PMID:15088146
- pck1: (Segmentation:1-4 somites, RNA in situ); (Pharyngula:High-pec, RNA in situ); 4 more
- im:7144351: (Blastula:1k-cell, RNA in situ); (Cleavage:32-cell, RNA in situ); 32 more
- fgfr1op2: (Blastula:High, RNA in situ); (Hatching:Long-pec, RNA in situ); 32 more
- lcp1: (Segmentation:26+ somites, RNA in situ) PMID:11468162; (Segmentation:26+ somites, RNA in situ) PMID:14602685; 7 more
- tsn: (Gastrula:Bud, RNA in situ); (Segmentation:5-9 somites, RNA in situ)
- ctps1a: (Gastrula:Shield, RNA in situ); (Gastrula:Bud, RNA in situ); 7 more
- im:7146192: (Cleavage:2-cell, RNA in situ); (Gastrula:75%-epiboly, RNA in situ); 32 more
- im:7145767: (Gastrula:50%-epiboly, RNA in situ); (Blastula:Oblong, RNA in situ); 32 more
- gja2: (Pharyngula:Prim-25, RNA in situ); (Pharyngula:Prim-15, RNA in situ)
- slc3a2a (solute carrier family 3 member 2a): (Segmentation:14-19 somites, RNA in situ); (Segmentation:20-25 somites, RNA in situ); 8 more
- picalmb: (Blastula:128-cell, RNA in situ); (Hatching:Long-pec, RNA in situ); 32 more
- hars: (Segmentation:20-25 somites, RNA in situ); (Pharyngula:Prim-15, RNA in situ); 32 more
- vps13a: (Gastrula:Bud, RNA in situ) PMID:12368263
- napba (N-ethylmaleimide-sensitive factor attachment protein, beta a): (Larval:Day 5, RNA in situ); (Larval:Protruding-mouth, RNA in situ); 1 more
- cry2: (Segmentation:14-19 somites, RNA in situ); (Segmentation:10-13 somites, RNA in situ); 33 more
- im:7149282: (Cleavage:32-cell, RNA in situ); (Cleavage:2-cell, RNA in situ); 32 more
- rnls: (Cleavage:2-cell, RNA in situ); (Segmentation:14-19 somites, RNA in situ); 32 more
- orc1: (Gastrula:Germ-ring, RNA in situ); (Segmentation:10-13 somites, RNA in situ); 7 more
- ptges2: (Blastula:Sphere, RNA in situ); (Blastula:128-cell, RNA in situ); 32 more
- klhl31: (Larval:Protruding-mouth, northern) PMID:15302408; (Segmentation:1-4 somites, RNA in situ) PMID:15302408; 14 more
- tph2: (Hatching:Pec-fin, RNA in situ) PMID:15281067; (Hatching:Long-pec, RNA in situ) PMID:15281067; 1 more
- ttc22 (tetratricopeptide repeat domain 22): (Blastula:Oblong, RNA in situ); (Gastrula:Germ-ring, RNA in situ); 32 more
- selenoh: (Gastrula:90%-epiboly, RNA in situ); (Gastrula:50%-epiboly, RNA in situ); 5 more
- pelo: (Cleavage:2-cell, RNA in situ); (Blastula:High, RNA in situ); 32 more
- ap3b1a: (Hatching:Long-pec, RNA in situ); (Pharyngula:High-pec, RNA in situ)
- abhd10b: (Gastrula:Germ-ring, RNA in situ); (Blastula:512-cell, RNA in situ); 32 more
- nudt4a: (Pharyngula:Prim-25, RNA in situ); (Pharyngula:High-pec, RNA in situ); 5 more
- nr2c2: (Segmentation:14-19 somites, RNA in situ); (Gastrula:Shield, RNA in situ); 32 more
- ppig: (Cleavage:2-cell, RNA in situ); (Segmentation:26+ somites, RNA in situ); 32 more
- ppp4r3b: (Blastula:Dome, RNA in situ); (Hatching:Long-pec, RNA in situ); 32 more
- sox11b: (Gastrula:Bud, RNA in situ) PMID:10559493; (Gastrula:90%-epiboly, RNA in situ) PMID:10559493; 7 more

Identifier: ZFA:0001093
Parent terms: is a independent continuant; is a zebrafish anatomical entity
